Organism: Homo sapiens
Source: miEAA, NPInter mature

microRNAs (3):
- hsa-miR-34a-3p
- hsa-miR-424-5p
- hsa-miR-103a-2-5p

microRNA set: SEC24D
